microRNA set: negative regulation of inflammatory response to wounding (GO:0106015)
Species: Homo sapiens
Database: miEAA, GO Annotations indirect mature

microRNAs (113):
- hsa-miR-1207-5p
- hsa-miR-1229-3p
- hsa-miR-124-3p
- hsa-miR-125a-3p
- hsa-miR-1298-5p
- hsa-miR-1302
- hsa-miR-1324
- hsa-miR-1343-5p
- hsa-miR-142-3p
- hsa-miR-149-5p
- hsa-miR-17-5p
- hsa-miR-185-3p
- hsa-miR-185-5p
- hsa-miR-3122
- hsa-miR-3126-5p
- hsa-miR-3150a-3p
- hsa-miR-3151-5p
- hsa-miR-3166
- hsa-miR-3175
- hsa-miR-320a-3p
- hsa-miR-320b
- hsa-miR-320c
- hsa-miR-320d
- hsa-miR-329-3p
- hsa-miR-34c-5p
- hsa-miR-362-3p
- hsa-miR-3714
- hsa-miR-3913-5p
- hsa-miR-4253
- hsa-miR-4269
- hsa-miR-4278
- hsa-miR-4283
- hsa-miR-4298
- hsa-miR-4306
- hsa-miR-4311
- hsa-miR-4421
- hsa-miR-4429
- hsa-miR-4438
- hsa-miR-4456
- hsa-miR-4468
- hsa-miR-4489
- hsa-miR-4492
- hsa-miR-4498
- hsa-miR-4505
- hsa-miR-450a-1-3p
- hsa-miR-4510
- hsa-miR-4644
- hsa-miR-4651
- hsa-miR-4667-5p
- hsa-miR-4691-5p
- hsa-miR-4700-5p
- hsa-miR-4731-5p
- hsa-miR-4761-3p
- hsa-miR-4763-3p
- hsa-miR-4788
- hsa-miR-484
- hsa-miR-491-5p
- hsa-miR-5001-5p
- hsa-miR-541-3p
- hsa-miR-5582-5p
- hsa-miR-5699-3p
- hsa-miR-5787
- hsa-miR-605-3p
- hsa-miR-608
- hsa-miR-6127
- hsa-miR-6129
- hsa-miR-6130
- hsa-miR-6132
- hsa-miR-6133
- hsa-miR-643
- hsa-miR-6513-5p
- hsa-miR-654-5p
- hsa-miR-660-3p
- hsa-miR-664a-3p
- hsa-miR-6715b-5p
- hsa-miR-6731-5p
- hsa-miR-6748-3p
- hsa-miR-6749-3p
- hsa-miR-6756-5p
- hsa-miR-6758-5p
- hsa-miR-6760-5p
- hsa-miR-6763-5p
- hsa-miR-6766-5p
- hsa-miR-6769a-5p
- hsa-miR-6769b-5p
- hsa-miR-6770-5p
- hsa-miR-6782-5p
- hsa-miR-6789-5p
- hsa-miR-6792-3p
- hsa-miR-6808-5p
- hsa-miR-6824-5p
- hsa-miR-6825-5p
- hsa-miR-6832-3p
- hsa-miR-6836-5p
- hsa-miR-6856-5p
- hsa-miR-6861-3p
- hsa-miR-6862-5p
- hsa-miR-6870-3p
- hsa-miR-6873-5p
- hsa-miR-6875-5p
- hsa-miR-6893-5p
- hsa-miR-7-5p
- hsa-miR-7151-3p
- hsa-miR-762
- hsa-miR-7845-5p
- hsa-miR-8085
- hsa-miR-8089
- hsa-miR-887-5p
- hsa-miR-9-3p
- hsa-miR-92a-2-5p
- hsa-miR-92b-3p
- hsa-miR-939-5p
- hsa-miR-940
